# radioulnar synostosis

Organism: Homo sapiens
Source: Alliance of Genome Resources disease annotations
Evidence codes: IAGP association of genotype and phenotype

Associated genes (2):
- HOXA11 (homeobox A11): implicated, IAGP PMID:11101832
- SMAD6 (SMAD family member 6): implicated, IAGP

Identifier: DOID:9827
Parent terms: is a physical disorder; is a synostosis
